Phenotype: haploproficient (part 5 of 5)
Species: Saccharomyces cerevisiae S288C
Database: Saccharomyces Genome Database phenotype annotations
Description: The heterozygous diploid displays an increased growth rate relative to a diploid that is homozygous wild type at that locus.
Identifier: APO:0000330
Parent terms: is a fitness
Aspect: observable

Genes whose perturbation gives this phenotype, continued:
- YGP1: null, heterozygous diploid, competitive growth, turbidostat growth in FPM medium, Relative growth score: 0.0035 PMID:22244311
- RAP1: null, heterozygous diploid, competitive growth, turbidostat growth in FPM medium, Relative growth score: 0.0029 PMID:22244311
- ELP4: null, heterozygous diploid, competitive growth, turbidostat growth in FPM medium, Relative growth score: 0.0079 PMID:22244311
- ISN1: null, heterozygous diploid, competitive growth, turbidostat growth in FPM medium, Relative growth score: 0.0061 PMID:22244311
- LCB2: null, heterozygous diploid, competitive growth, conditions that mimic Phase II of a batch fermentation (equi PMID:24040173
- LAM1: null, heterozygous diploid, competitive growth, turbidostat growth in FPM medium, Relative growth score: 0.0025 PMID:22244311
- RRN7: null, heterozygous diploid, competitive growth, turbidostat growth in FPM medium, Relative growth score: 0.0044 PMID:22244311
- ADG3: null, heterozygous diploid, competitive growth, turbidostat growth in FPM medium, Relative growth score: 0.0062 PMID:22244311
- CMK1: null, heterozygous diploid, competitive growth, turbidostat growth in FPM medium, Relative growth score: 0.0068 PMID:22244311
- YGR265W: null, heterozygous diploid, competitive growth, turbidostat growth in FPM medium, Relative growth score: 0.0048 PMID:22244311
- SNO1: null, heterozygous diploid, competitive growth, turbidostat growth in FPM medium, Relative growth score: 0.004 PMID:22244311
- SAP190: null, heterozygous diploid, competitive growth, turbidostat growth in FPM medium, Relative growth score: 0.0039 PMID:22244311
- DSE3: null, heterozygous diploid, competitive growth, conditions that mimic Phase II of a batch fermentation (equi PMID:24040173
- MRPL1: null, heterozygous diploid, competitive growth, turbidostat growth in FPM medium, Relative growth score: 0.0084 PMID:22244311
- YPC1: null, heterozygous diploid, competitive growth, turbidostat growth in FPM medium, Relative growth score: 0.0038 PMID:22244311
- NCE102: null, heterozygous diploid, competitive growth, turbidostat growth in FPM medium, Relative growth score: 0.0042 PMID:22244311
- CDC45: null, heterozygous diploid, competitive growth, turbidostat growth in FPM medium, Relative growth score: 0.0103 PMID:22244311
- MPP10: null, heterozygous diploid, competitive growth, turbidostat growth in FPM medium, Relative growth score: 0.0032 PMID:22244311
- UPS3 (Ups3p): null, heterozygous diploid, competitive growth, turbidostat growth in FPM medium, Relative growth score: 0.0025 PMID:22244311
- SIT4: null, heterozygous diploid, competitive growth, turbidostat growth in FPM medium, Relative growth score: 0.0063 PMID:22244311
- STP22: null, heterozygous diploid, competitive growth, turbidostat growth in FPM medium, Relative growth score: 0.0085 PMID:22244311
- VVS1: null, heterozygous diploid, competitive growth, turbidostat growth in FPM medium, Relative growth score: 0.005 PMID:22244311
- SDS22 (type 1 protein phosphatase-activating protein SDS22): null, heterozygous diploid, competitive growth, turbidostat growth in FPM medium, Relative growth score: 0.0034 PMID:22244311
- OAZ1: null, heterozygous diploid, competitive growth, turbidostat growth in FPM medium, Relative growth score: 0.0077 PMID:22244311
- URA1: null, heterozygous diploid, competitive growth, turbidostat growth in FPM medium, Relative growth score: 0.0046 PMID:22244311
- RIM15: null, heterozygous diploid, competitive growth, conditions that mimic Phase II of a batch fermentation (equi PMID:24040173
- BBC1: null, heterozygous diploid, competitive growth, conditions that mimic Phase II of a batch fermentation (equi PMID:24040173
- ERG3 (C-5 sterol desaturase): null, heterozygous diploid, competitive growth, turbidostat growth in FPM medium, Relative growth score: 0.0033 PMID:22244311
- YDR250C: null, heterozygous diploid, competitive growth, turbidostat growth in FPM medium, Relative growth score: 0.0022 PMID:22244311
- CKA2: null, heterozygous diploid, competitive growth, turbidostat growth in FPM medium, Relative growth score: 0.0041 PMID:22244311
- IDP2: null, heterozygous diploid, competitive growth, turbidostat growth in FPM medium, Relative growth score: 0.0037 PMID:22244311
- SRB8: null, heterozygous diploid, competitive growth, conditions that mimic Phase I of a batch fermentation (equiv PMID:24040173
- GIR2: null, heterozygous diploid, competitive growth, turbidostat growth in FPM medium, Relative growth score: 0.0095 PMID:22244311
- MRPL22 (mitochondrial 54S ribosomal protein uL22m MRPL22): null, heterozygous diploid, competitive growth, turbidostat growth in FPM medium, Relative growth score: 0.0037 PMID:22244311
- FLO1: null, heterozygous diploid, competitive growth, turbidostat growth in FPM medium, Relative growth score: 0.0052 PMID:22244311
- APA2: null, heterozygous diploid, competitive growth, turbidostat growth in FPM medium, Relative growth score: 0.0128 PMID:22244311
- CAP2: null, heterozygous diploid, competitive growth, conditions that mimic Phase II of a batch fermentation (equi PMID:24040173
- CDC13: null, heterozygous diploid, competitive growth, turbidostat growth in FPM medium, Relative growth score: 0.0078 PMID:22244311
- OPI1: null, heterozygous diploid, competitive growth, turbidostat growth in FPM medium, Relative growth score: 0.0087 PMID:22244311
- APJ1: null, heterozygous diploid, competitive growth, turbidostat growth in FPM medium, Relative growth score: 0.0038 PMID:22244311
- TFC8: null, heterozygous diploid, competitive growth, turbidostat growth in FPM medium, Relative growth score: 0.0061 PMID:22244311
- SBE2: null, heterozygous diploid, competitive growth, turbidostat growth in FPM medium, Relative growth score: 0.0046 PMID:22244311
- DAP2 (dipeptidyl aminopeptidase): null, heterozygous diploid, competitive growth, turbidostat growth in FPM medium, Relative growth score: 0.0037 PMID:22244311
- DIT2: null, heterozygous diploid, competitive growth, turbidostat growth in FPM medium, Relative growth score: 0.0179 PMID:22244311
- DLS1: null, heterozygous diploid, competitive growth, turbidostat growth in FPM medium, Relative growth score: 0.0058 PMID:22244311
- RPT6 (proteasome regulatory particle base subunit RPT6): null, heterozygous diploid, competitive growth, conditions that mimic Phase II of a batch fermentation (equi PMID:24040173
- HIS2: null, heterozygous diploid, competitive growth, conditions that mimic Phase II of a batch fermentation (equi PMID:24040173
- HFD1: null, heterozygous diploid, competitive growth, turbidostat growth in FPM medium, Relative growth score: 0.0033 PMID:22244311
- RIM2 (Rim2p): null, heterozygous diploid, competitive growth, turbidostat growth in FPM medium, Relative growth score: 0.0057 PMID:22244311
- YBR206W: null, heterozygous diploid, competitive growth, turbidostat growth in FPM medium, Relative growth score: 0.006 PMID:22244311
- TOP1: null, heterozygous diploid, competitive growth, turbidostat growth in FPM medium, Relative growth score: 0.0137 PMID:22244311
- MAY24: null, heterozygous diploid, competitive growth, turbidostat growth in FPM medium, Relative growth score: 0.0037 PMID:22244311
- PTH1: null, heterozygous diploid, competitive growth, turbidostat growth in FPM medium, Relative growth score: 0.0056 PMID:22244311
- FAT1: null, heterozygous diploid, competitive growth, turbidostat growth in FPM medium, Relative growth score: 0.0043 PMID:22244311
- ORC4 (origin recognition complex subunit 4): null, heterozygous diploid, competitive growth, turbidostat growth in FPM medium, Relative growth score: 0.0036 PMID:22244311
- RAD59 (Rad59p): null, heterozygous diploid, competitive growth, turbidostat growth in FPM medium, Relative growth score: 0.0055 PMID:22244311
- HRP1: null, heterozygous diploid, competitive growth, turbidostat growth in FPM medium, Relative growth score: 0.0047 PMID:22244311
- SNC2: null, heterozygous diploid, competitive growth, turbidostat growth in FPM medium, Relative growth score: 0.0123 PMID:22244311
- PPH21: null, heterozygous diploid, competitive growth, turbidostat growth in FPM medium, Relative growth score: 0.0049 PMID:22244311
- LIF1: null, heterozygous diploid, competitive growth, turbidostat growth in FPM medium, Relative growth score: 0.0073 PMID:22244311
- YLR287C: null, heterozygous diploid, competitive growth, turbidostat growth in FPM medium, Relative growth score: 0.0022 PMID:22244311; null, heterozygous diploid, competitive growth, conditions that mimic Phase I of a batch fermentation (equiv PMID:24040173
- FLX1: null, heterozygous diploid, competitive growth, turbidostat growth in FPM medium, Relative growth score: 0.005 PMID:22244311
- SRY1: null, heterozygous diploid, competitive growth, turbidostat growth in FPM medium, Relative growth score: 0.0083 PMID:22244311
- SXM1: null, heterozygous diploid, competitive growth, conditions that mimic Phase II of a batch fermentation (equi PMID:24040173
- YGR016W: null, heterozygous diploid, competitive growth, turbidostat growth in FPM medium, Relative growth score: 0.0028 PMID:22244311
- POL4: null, heterozygous diploid, competitive growth, turbidostat growth in FPM medium, Relative growth score: 0.0062 PMID:22244311
- BRE5: null, heterozygous diploid, competitive growth, conditions that mimic Phase II of a batch fermentation (equi PMID:24040173
- LAS21: null, heterozygous diploid, competitive growth, turbidostat growth in FPM medium, Relative growth score: 0.0075 PMID:22244311
- YHR180W: null, heterozygous diploid, competitive growth, turbidostat growth in FPM medium, Relative growth score: 0.0061 PMID:22244311
- GPG1 (Gpg1p): null, heterozygous diploid, competitive growth, conditions that mimic Phase I of a batch fermentation (equiv PMID:24040173; null, heterozygous diploid, competitive growth, conditions that mimic Phase II of a batch fermentation (equi PMID:24040173
- ULA1: null, heterozygous diploid, competitive growth, turbidostat growth in FPM medium, Relative growth score: 0.0029 PMID:22244311
- CDC28: null, heterozygous diploid, competitive growth, turbidostat growth in FPM medium, Relative growth score: 0.0087 PMID:22244311
- YLR280C: null, heterozygous diploid, competitive growth, conditions that mimic Phase I of a batch fermentation (equiv PMID:24040173
- YNL179C: null, heterozygous diploid, competitive growth, turbidostat growth in FPM medium, Relative growth score: 0.009 PMID:22244311
- IZH4: null, heterozygous diploid, competitive growth, turbidostat growth in FPM medium, Relative growth score: 0.0061 PMID:22244311
- TPO3: null, heterozygous diploid, competitive growth, turbidostat growth in FPM medium, Relative growth score: 0.0074 PMID:22244311
- YKE4 (Zn(2+) transporter YKE4): null, heterozygous diploid, competitive growth, conditions that mimic Phase II of a batch fermentation (equi PMID:24040173
- SBP1 (Sbp1p): null, heterozygous diploid, competitive growth, turbidostat growth in FPM medium, Relative growth score: 0.0092 PMID:22244311
- RIM4: null, heterozygous diploid, competitive growth, conditions that mimic Phase II of a batch fermentation (equi PMID:24040173
- YIL032C: null, heterozygous diploid, competitive growth, turbidostat growth in FPM medium, Relative growth score: 0.0081 PMID:22244311; null, heterozygous diploid, competitive growth, conditions that mimic Phase II of a batch fermentation (equi PMID:24040173
- KRE5: null, heterozygous diploid, competitive growth, turbidostat growth in FPM medium, Relative growth score: 0.0059 PMID:22244311
- RSC6: null, heterozygous diploid, competitive growth, conditions that mimic Phase I of a batch fermentation (equiv PMID:24040173
- GLC3: null, heterozygous diploid, competitive growth, turbidostat growth in FPM medium, Relative growth score: 0.0074 PMID:22244311
- ILV6: null, heterozygous diploid, competitive growth, turbidostat growth in FPM medium, Relative growth score: 0.0094 PMID:22244311
- SNX4: null, heterozygous diploid, competitive growth, turbidostat growth in FPM medium, Relative growth score: 0.0029 PMID:22244311
- YGL199C: null, heterozygous diploid, competitive growth, turbidostat growth in FPM medium, Relative growth score: 0.0027 PMID:22244311
- YCL001W-A: null, heterozygous diploid, competitive growth, conditions that mimic Phase I of a batch fermentation (equiv PMID:24040173
- OCA2 (Oca2p): null, heterozygous diploid, competitive growth, turbidostat growth in FPM medium, Relative growth score: 0.0025 PMID:22244311
- NOP16: null, heterozygous diploid, competitive growth, turbidostat growth in FPM medium, Relative growth score: 0.0078 PMID:22244311
- CTK2: null, heterozygous diploid, competitive growth, turbidostat growth in FPM medium, Relative growth score: 0.0044 PMID:22244311
- SMX2: null, heterozygous diploid, competitive growth, turbidostat growth in FPM medium, Relative growth score: 0.0058 PMID:22244311
- MGE1: null, heterozygous diploid, competitive growth, turbidostat growth in FPM medium, Relative growth score: 0.009 PMID:22244311
- DMA2: null, heterozygous diploid, competitive growth, turbidostat growth in FPM medium, Relative growth score: 0.0098 PMID:22244311
- PDB1: null, heterozygous diploid, competitive growth, turbidostat growth in FPM medium, Relative growth score: 0.0065 PMID:22244311
- SSL1: null, heterozygous diploid, competitive growth, turbidostat growth in FPM medium, Relative growth score: 0.0034 PMID:22244311
- SKA1: null, heterozygous diploid, competitive growth, conditions that mimic Phase I of a batch fermentation (equiv PMID:24040173
- MSB3: null, heterozygous diploid, competitive growth, turbidostat growth in FPM medium, Relative growth score: 0.0068 PMID:22244311
- RRT6: null, heterozygous diploid, competitive growth, conditions that mimic Phase II of a batch fermentation (equi PMID:24040173
- LYS9 (saccharopine dehydrogenase (NADP+, L-glutamate-forming)): null, heterozygous diploid, competitive growth, turbidostat growth in FPM medium, Relative growth score: 0.0043 PMID:22244311
- FHN1: null, heterozygous diploid, competitive growth, turbidostat growth in FPM medium, Relative growth score: 0.0046 PMID:22244311
- PTP1 (tyrosine protein phosphatase PTP1): null, heterozygous diploid, competitive growth, conditions that mimic Phase II of a batch fermentation (equi PMID:24040173
- RQC1 (Rqc1p): null, heterozygous diploid, competitive growth, turbidostat growth in FPM medium, Relative growth score: 0.0033 PMID:22244311
- AIM3: null, heterozygous diploid, competitive growth, turbidostat growth in FPM medium, Relative growth score: 0.0041 PMID:22244311
- SLY1: null, heterozygous diploid, competitive growth, turbidostat growth in FPM medium, Relative growth score: 0.0118 PMID:22244311
- YCR025C: null, heterozygous diploid, competitive growth, conditions that mimic Phase I of a batch fermentation (equiv PMID:24040173
- CUR1: null, heterozygous diploid, competitive growth, turbidostat growth in FPM medium, Relative growth score: 0.0039 PMID:22244311
- SLX5: null, heterozygous diploid, competitive growth, turbidostat growth in FPM medium, Relative growth score: 0.0024 PMID:22244311
- PTR2: null, heterozygous diploid, competitive growth, turbidostat growth in FPM medium, Relative growth score: 0.0048 PMID:22244311
- TAD1: null, heterozygous diploid, competitive growth, turbidostat growth in FPM medium, Relative growth score: 0.0042 PMID:22244311
- RET3 (coatomer subunit zeta): null, heterozygous diploid, competitive growth, turbidostat growth in FPM medium, Relative growth score: 0.0082 PMID:22244311
- MNN2: null, heterozygous diploid, competitive growth, turbidostat growth in FPM medium, Relative growth score: 0.009 PMID:22244311
- HIS1: null, heterozygous diploid, competitive growth, turbidostat growth in FPM medium, Relative growth score: 0.0039 PMID:22244311
- CCR4: null, heterozygous diploid, competitive growth, turbidostat growth in FPM medium, Relative growth score: 0.0065 PMID:22244311
- FSH3: null, heterozygous diploid, competitive growth, turbidostat growth in FPM medium, Relative growth score: 0.0124 PMID:22244311
- THI72: null, heterozygous diploid, competitive growth, turbidostat growth in FPM medium, Relative growth score: 0.0061 PMID:22244311
- NMA111: null, heterozygous diploid, competitive growth, turbidostat growth in FPM medium, Relative growth score: 0.0078 PMID:22244311; null, heterozygous diploid, competitive growth, conditions that mimic Phase II of a batch fermentation (equi PMID:24040173
- EXG1: null, heterozygous diploid, competitive growth, conditions that mimic Phase I of a batch fermentation (equiv PMID:24040173
- SIC1: null, heterozygous diploid, competitive growth, turbidostat growth in FPM medium, Relative growth score: 0.0048 PMID:22244311
- CTF19: null, heterozygous diploid, competitive growth, turbidostat growth in FPM medium, Relative growth score: 0.0115 PMID:22244311
- ECM38: null, heterozygous diploid, competitive growth, turbidostat growth in FPM medium, Relative growth score: 0.0031 PMID:22244311
- ARP6: null, heterozygous diploid, competitive growth, turbidostat growth in FPM medium, Relative growth score: 0.0077 PMID:22244311
- YBR124W: null, heterozygous diploid, competitive growth, turbidostat growth in FPM medium, Relative growth score: 0.003 PMID:22244311
- YMR304C-A: null, heterozygous diploid, competitive growth, turbidostat growth in FPM medium, Relative growth score: 0.0028 PMID:22244311
- YHP1: null, heterozygous diploid, competitive growth, turbidostat growth in FPM medium, Relative growth score: 0.0044 PMID:22244311
- KGD1: null, heterozygous diploid, competitive growth, turbidostat growth in FPM medium, Relative growth score: 0.0088 PMID:22244311
- NRS1: null, heterozygous diploid, competitive growth, turbidostat growth in FPM medium, Relative growth score: 0.0105 PMID:22244311
- COX16: null, heterozygous diploid, competitive growth, turbidostat growth in FPM medium, Relative growth score: 0.0072 PMID:22244311
- SLM2: null, heterozygous diploid, competitive growth, turbidostat growth in FPM medium, Relative growth score: 0.0065 PMID:22244311
- CBF1: null, heterozygous diploid, competitive growth, turbidostat growth in FPM medium, Relative growth score: 0.0039 PMID:22244311
- RAD18: null, heterozygous diploid, competitive growth, conditions that mimic Phase I of a batch fermentation (equiv PMID:24040173
- FAA4: null, heterozygous diploid, competitive growth, turbidostat growth in FPM medium, Relative growth score: 0.0037 PMID:22244311
- MTF2: null, heterozygous diploid, competitive growth, turbidostat growth in FPM medium, Relative growth score: 0.0054 PMID:22244311
- YGL239C: null, heterozygous diploid, competitive growth, turbidostat growth in FPM medium, Relative growth score: 0.0047 PMID:22244311
- ENV11: null, heterozygous diploid, competitive growth, turbidostat growth in FPM medium, Relative growth score: 0.0057 PMID:22244311
- OPI7: null, heterozygous diploid, competitive growth, turbidostat growth in FPM medium, Relative growth score: 0.0056 PMID:22244311
- RPL41A: null, heterozygous diploid, competitive growth, turbidostat growth in FPM medium, Relative growth score: 0.0055 PMID:22244311
- PEX5: null, heterozygous diploid, competitive growth, turbidostat growth in FPM medium, Relative growth score: 0.0047 PMID:22244311
- GLD1: null, heterozygous diploid, competitive growth, turbidostat growth in FPM medium, Relative growth score: 0.006 PMID:22244311
- YJR056C: null, heterozygous diploid, competitive growth, turbidostat growth in FPM medium, Relative growth score: 0.0042 PMID:22244311
- VOA1: null, heterozygous diploid, competitive growth, conditions that mimic Phase II of a batch fermentation (equi PMID:24040173
- RPL31B: null, heterozygous diploid, competitive growth, turbidostat growth in FPM medium, Relative growth score: 0.0127 PMID:22244311
- GPI8: null, heterozygous diploid, competitive growth, turbidostat growth in FPM medium, Relative growth score: 0.0058 PMID:22244311
- MRX3: null, heterozygous diploid, competitive growth, turbidostat growth in FPM medium, Relative growth score: 0.0062 PMID:22244311
- YEL025C: null, heterozygous diploid, competitive growth, turbidostat growth in FPM medium, Relative growth score: 0.0034 PMID:22244311
- LST7: null, heterozygous diploid, competitive growth, turbidostat growth in FPM medium, Relative growth score: 0.0034 PMID:22244311
- DED81 (asparagine--tRNA ligase DED81): null, heterozygous diploid, competitive growth, turbidostat growth in FPM medium, Relative growth score: 0.0093 PMID:22244311
- DCS1: null, heterozygous diploid, competitive growth, turbidostat growth in FPM medium, Relative growth score: 0.0058 PMID:22244311
- RPL14A: null, heterozygous diploid, competitive growth, conditions that mimic Phase I of a batch fermentation (equiv PMID:24040173
- ANK1: null, heterozygous diploid, competitive growth, turbidostat growth in FPM medium, Relative growth score: 0.0042 PMID:22244311
- YJR079W: null, heterozygous diploid, competitive growth, conditions that mimic Phase II of a batch fermentation (equi PMID:24040173
- CQD1: null, heterozygous diploid, competitive growth, turbidostat growth in FPM medium, Relative growth score: 0.004 PMID:22244311
- HHY1: null, heterozygous diploid, competitive growth, turbidostat growth in FPM medium, Relative growth score: 0.0048 PMID:22244311
- YLL020C: null, heterozygous diploid, competitive growth, turbidostat growth in FPM medium, Relative growth score: 0.0111 PMID:22244311
- EPS1: null, heterozygous diploid, competitive growth, conditions that mimic Phase II of a batch fermentation (equi PMID:24040173
- ATP22: null, heterozygous diploid, competitive growth, turbidostat growth in FPM medium, Relative growth score: 0.0031 PMID:22244311
- SPR1: null, heterozygous diploid, competitive growth, turbidostat growth in FPM medium, Relative growth score: 0.004 PMID:22244311
- FRQ1: null, heterozygous diploid, competitive growth, turbidostat growth in FPM medium, Relative growth score: 0.0018 PMID:22244311
- YML009C-A: null, heterozygous diploid, competitive growth, turbidostat growth in FPM medium, Relative growth score: 0.0051 PMID:22244311
- IMG1: null, heterozygous diploid, competitive growth, turbidostat growth in FPM medium, Relative growth score: 0.0054 PMID:22244311
- HSP31: null, heterozygous diploid, competitive growth, turbidostat growth in FPM medium, Relative growth score: 0.0038 PMID:22244311
- SEC63: null, heterozygous diploid, competitive growth, turbidostat growth in FPM medium, Relative growth score: 0.0093 PMID:22244311
- PGM2: null, heterozygous diploid, competitive growth, turbidostat growth in FPM medium, Relative growth score: 0.005 PMID:22244311
- SMC4: null, heterozygous diploid, competitive growth, turbidostat growth in FPM medium, Relative growth score: 0.0059 PMID:22244311
- DOG1: null, heterozygous diploid, competitive growth, turbidostat growth in FPM medium, Relative growth score: 0.0032 PMID:22244311
- FPK1: null, heterozygous diploid, competitive growth, turbidostat growth in FPM medium, Relative growth score: 0.005 PMID:22244311
- RAD16: null, heterozygous diploid, competitive growth, turbidostat growth in FPM medium, Relative growth score: 0.0047 PMID:22244311
- DGR2: null, heterozygous diploid, competitive growth, turbidostat growth in FPM medium, Relative growth score: 0.007 PMID:22244311
- YGR122W: null, heterozygous diploid, competitive growth, turbidostat growth in FPM medium, Relative growth score: 0.0081 PMID:22244311
- LYS12: null, heterozygous diploid, competitive growth, turbidostat growth in FPM medium, Relative growth score: 0.012 PMID:22244311
- THP1: null, heterozygous diploid, competitive growth, turbidostat growth in FPM medium, Relative growth score: 0.0036 PMID:22244311; null, heterozygous diploid, competitive growth, conditions that mimic Phase II of a batch fermentation (equi PMID:24040173
- SPS18: null, heterozygous diploid, competitive growth, turbidostat growth in FPM medium, Relative growth score: 0.0029 PMID:22244311
- HFL1: null, heterozygous diploid, competitive growth, turbidostat growth in FPM medium, Relative growth score: 0.0041 PMID:22244311
- TRM82 (Trm82p): null, heterozygous diploid, competitive growth, turbidostat growth in FPM medium, Relative growth score: 0.0072 PMID:22244311
- ARX1: null, heterozygous diploid, competitive growth, turbidostat growth in FPM medium, Relative growth score: 0.0044 PMID:22244311
- RXT3: null, heterozygous diploid, competitive growth, turbidostat growth in FPM medium, Relative growth score: 0.006 PMID:22244311
- MVB12: null, heterozygous diploid, competitive growth, conditions that mimic Phase II of a batch fermentation (equi PMID:24040173
- PRE3: null, heterozygous diploid, competitive growth, turbidostat growth in FPM medium, Relative growth score: 0.003 PMID:22244311
- YAK1: null, heterozygous diploid, competitive growth, turbidostat growth in FPM medium, Relative growth score: 0.0049 PMID:22244311
- PCA1: null, heterozygous diploid, competitive growth, conditions that mimic Phase I of a batch fermentation (equiv PMID:24040173
- ARA1: null, heterozygous diploid, competitive growth, turbidostat growth in FPM medium, Relative growth score: 0.0034 PMID:22244311
- SUN4: null, heterozygous diploid, competitive growth, turbidostat growth in FPM medium, Relative growth score: 0.0032 PMID:22244311
- SHE10 (She10p): null, heterozygous diploid, competitive growth, turbidostat growth in FPM medium, Relative growth score: 0.0158 PMID:22244311
- SLY41: null, heterozygous diploid, competitive growth, turbidostat growth in FPM medium, Relative growth score: 0.0033 PMID:22244311
- YCR085W: null, heterozygous diploid, competitive growth, conditions that mimic Phase I of a batch fermentation (equiv PMID:24040173
- RIO1: null, heterozygous diploid, competitive growth, turbidostat growth in FPM medium, Relative growth score: 0.0078 PMID:22244311
- HST2: null, heterozygous diploid, competitive growth, turbidostat growth in FPM medium, Relative growth score: 0.0111 PMID:22244311
- POP5: null, heterozygous diploid, competitive growth, turbidostat growth in FPM medium, Relative growth score: 0.0063 PMID:22244311
- PFK27: null, heterozygous diploid, competitive growth, turbidostat growth in FPM medium, Relative growth score: 0.0038 PMID:22244311
- HRQ1: null, heterozygous diploid, competitive growth, turbidostat growth in FPM medium, Relative growth score: 0.0052 PMID:22244311
